Transcription factor: ZNF516 (zinc finger protein 516)
Species: Homo sapiens
Database: ChEA3 tissue library, upper GI
Content: genes co-expressed with the factor in samples of this tissue

Co-expressed genes (300):
ABCG4, RPL6P8, RPS24P17, GJC3, SERTM1, NPM1P25, EIF4A1P9, RP11-54D18.4, MS4A14, LEAP2, PPP1R26P1, RP3-468K18.5, RPS2P55, TMEM121, CGA, RP11-889L3.4, PMS2P10, ITGA8, C1orf146, SPESP1, SCML1, MLST8, BCAS2P2, RPL18AP16, C9orf153,
NPY1R, C6orf89, AC079753.4, SAMD5, DIPK2A, RP11-417L14.1, PPY, PDCL3P6, AGBL3, KRT8P12, RP11-561C5.4, GBE1, FRG2, RP11-10L12.2, EEF1A1P6, EEF1A1P33, RP11-554L12.2, BRD7P4, TMEM240, RP11-568G11.4, PDSS1P1, OR5C1, PPIHP1, PDXP, KLHL10,
XXBAC-BPG181M17.5, NF1P12, RP11-719K4.3, SOX21, MRPL23, GAGE10, C4orf50, RP11-447H19.3, MTCO1P14, CTD-2647E9.1, LIPN, GS1-44D20.1, RP11-613E4.5, RPS18P13, UBN1, CBX3P1, UPF3AP1, SLC25A5P2, RP11-156G14.6, FKBP4P1, TLE2, RPL14P5, RP11-17M15.2, AC006011.4, BCL2,
IRAK1BP1, KRTAP1-5, RP11-255M6.1, XXBAC-B562F10.12, DDR2, NDUFB4P1, RPL7P21, RPS4XP7, TCEAL6, SLC25A39P1, NXT1P1, DYNLL2, GCM2, POSTN, CXCR1, RBPMS2, CTD-3066C23.1, RP11-307I14.2, EXOC1, RP11-71H17.1, MYH13, MEMO1P3, MAGEA2, MRGPRX1, SUMO1P1,
RPL9P31, KCND3, MYL12BP2, SGO1P2, ZNF644, RP11-1042B17.2, PDE1A, EXOSC1, RPA4, MXRA8, PDZRN3, ZFP91-CNTF, RP11-79E3.1, MRGPRX2, TWIST2, PDIK1L, CKLF, NFIX, KCNG2, MTMR7, DDO, SHLD2P1, RP11-288K12.1, RGMA, LGI3,
RP11-781E19.1, C1orf21, PITPNM3, ITGB8, GAREM2, MTMR2, RP11-240B13.2, PAQR9, ASB5, WRNIP1, ZNF503, L3MBTL1, ZNF500, TGM2, TRAPPC2L, GPR156, RP11-20O24.1, TIMM10, ADGRB3, MTND2P16, RP11-435F17.1, PPM1F, FNIP1, RASIP1, YEATS4,
RPL23AP3, RPL21P127, RP11-848P1.9, OSR1, SETD2, EEF1A1P36, ADAMTS5, ASB7, CALD1, PLIN2, FASLG, MRO, OR7E94P, DNAJC18, MYH1, NYAP1, DECR2, SLC4A1APP1, KRT18P36, LNPEP, ZNF112, TDRD10, IRAG1, LRRN4CL, CALM2P2,
C14orf93, ORMDL1, SMCO4, DAB1, AKR1B10P2, YWHAZP6, ANKRD30BP2, NMRK1, RP11-544O24.2, TACR2, USPL1, RIOK2, KRTAP5-4, MECR, RP11-108M9.5, ZGLP1, RPL5P27, MCC, DNAL1, RPL3P5, KRABD3, BANF1P3, SNX25P1, MSRB3, BARX1,
CNTN6, NHLRC2, FAM8A1, CRBN, IL4R, CTD-2515H24.1, SOX18, TDRD1, RP11-680G24.4, SMYD1, CYP2D6, NR1I3, UBA52P3, SEC23IP, ZNF660, ZNF564, PHLDB2, GLYR1, ATP5MGL, PPP2R5C, MINDY1, CEP104, FERMT2, ANGPT1, ZNF788P,
LSM14A, NINJ1, RP11-457M11.6, ZNF746, RPL32P26, NAP1L1P1, EPHA7, NRXN3, MYORG, ATOH8, RAB11FIP3, UBE3D, SCML2, MAP10, AC009950.1, GABRB2, GNPDA2, GTPBP4, SMOC2, PUM2, SLC25A15, KRT8P11, RPS10P3, RP11-94D20.1, KLF12,
RSPO4, AJAP1, CYP2D7, MED13L, SLC22A7, RP11-7G12.1, OR7E12P, SPDYA, SIM1, SMIM7, AL354828.1, CDK19, RPL23AP52, PRKXP1, AMN1, AC104306.1, ARL6IP6, PAX4, RNF217, HORMAD1, CCDC25, SLC6A17, GPATCH2, CYP8B1, THOC6,
GLP1R, SMIM10, ARSJ, NACAP8, RPL7P10, CARINH, RLIMP2, DENND10, DNHD1, SFRP2, KCNMA1, NUPR1, SCUBE3, SYT2, OSGEPL1, PABPC1L2A, CCDC106, RP11-452N17.1, RETREG3, AMOTL1, ZC3H7A, QRFP, VEZF1P1, SEMA6A, POLR2E
